Transcription factor: FOXC2 (forkhead box C2)
Species: Homo sapiens
Database: ChEA3 tissue library, retina
Content: genes co-expressed with the factor in samples of this tissue

Co-expressed genes (300):
INHBA, UCN2, NKX2-5, MSRB3, PTGER4, STC2, RGS4, FOSL1, PDLIM7, FHOD1, CFAP45, S100A16, WNT5B, GLIS1, IFNWP19, TGFB1I1, FHL2, GLIPR1, TNFRSF10D, CCDC190, CTXN1, ITGA5, DCBLD1, RASA3, KCNIP3,
CCDC85B, MYOF, CKLF-CMTM1, HTATSF1P2, C12orf75, AMIGO2, VEGFC, MLPH, CDC42EP3, PSMD4P1, DOK1, MMP2, LMNA, SYNC, ANXA2, LPCAT2, AXL, LRRC8E, TAX1BP3, IKBKE, KRT81, FOXD1, VCL, IFNA1, PHLDA2,
GREM1, PCDHGA11, RP11-550F7.1, RUNX2, DYSF, CAVIN1, CSPG4, TPM4, SFRP1, TMEM255B, CBR3, CITED2, CMKLR2, FN1, CALHM2, STK17A, NIBAN2, BAG3, ADAMTSL1, EMP3, ELK3, ULBP2, HSF2BP, SLC26A4, ANKRD1,
KLHL5, LMO7, ACTBL2, GJD3, FLOT1, DRAP1, PDCD1LG2, ALG1L6P, CD151, SH3RF1, CSPG4P13, IGFBP7, GAS6, ANTXR2, CFL1, IFNE, CAV1, TAGLN2, GPR176, ETHE1, TOR4A, MEGF6, ABC13-48559800H2.1, GBP1, ITGB1,
TNFRSF12A, WBP1LP2, GDF6, PRSS23, PRR16, CSF1, SPOCD1, DNMBP, TRAM2, VAMP5, SHC3, SH3BP4, TLR4, TPM2, CCN1, NEXN, RPS6KA2, SIX1, GNAI2, MSMP, RP11-598D12.4, RARG, NR0B1, FAM20C, EVA1A,
FHL3, ZYX, LGALS1, RIN1, CCBE1, MT1E, CREB3L1, ITGA3, STEAP1, ATP8B1, MTX1LP, GBP3, TMEM171, ANO10, NRP1, NMI, SSC5D, ERLIN1, KCNK2, TLN1, TMEM256-PLSCR3, ARHGAP18, AHRR, PLIN3, AC098614.2,
CSRP1, C11orf68, GS1-44D20.1, KCTD10, RP11-989E6.13, MRC2, BAX, VASP, FKBP9, DSTN, S100A3, G6PD, P2RX6P, HTR1D, NHERF2, VCAN, ARTN, HEXIM1, NKX3-2, PYROXD2, MYL6, RPS9P1, REXO2, TPM1, RP11-1070B7.2,
NACC1, EHD2, PLEKHN1, CDH13, CAP1, NGF, YBX1P2, GALNT2, SPOCK1, PCED1B, RSU1, CAPN2, PLK3, SNAI1, KLF2, QSOX1, RP11-686D22.3, FRMD6, DAB2, CCDC71L, ARPC4, ENTPD7, CDKN2A, RP1-199J3.5, ACTR3,
LRP12, GCNT1, PLCB3, FAM114A1, STEAP3, LIMS1, PLPP4, PARVA, CGB8, TRIM8, SEC24D, FAS, TWIST2, PLK2, KCNN4, AVEN, TNFRSF1A, FLNA, MEMO1P1, ATP10A, DUX4L9, CMTM1, ACTN4, SERPINE1, CCDC9B,
ARSJ, IQCJ-SCHIP1, SZRD1, CREB3L2, RPSAP5, CPA3, ARL14, SYNJ2, DLG1, RP11-761N21.2, UGDH, FOXA1, CLCF1, AC234582.2, ITGB5, LOXL2, FOXS1, HPCAL1, ADAMTS12, FAP, ARPC1B, STK17B, CMTM7, FAH, PPP1R14B,
NRGN, RP11-603B24.2, CD59, ALX1, DLC1, RHBDF1, DAMA-236L13.20, SIM2, CKAP4, PPP1R18, BANK1, TOMM34, TRIOBP, LOC440461, TWIST1, STBD1, AC010878.3, SERPINB8, ILK, GALNT16, WDR1, STAT6, RGS3, PLAUR, RP11-101E5.7,
NMT2, CD58, POGLUT3, IGFBP6, SRPX, SLC22A4, GOLGA8G, ARL4C, RP11-261C10.7, CPA4, MT2A, MSN, CHST3, RAB43, TM4SF1, HSPB1P1, CHRDL1, SRSF9P1, CHPF2, PPM1F, RP11-77K12.1, CCR7, PLS3, POLR2L, DENND10P1
